DGIdb Drug Targets 2026
Organism: Homo sapiens
Source: Harmonizome
Sets of proteins targeted by drugs by data aggregation

## ANTI-GITR MONOCLONAL ANTIBODY MK-4166
Genes: TNFRSF18

## CDK4 INHIBITOR
Genes: CDK4, CDK1, CDK2

## [125I]KISSPEPTIN-10 (HUMAN)
Genes: KISS1R

## EXAMPLE 2 [WO2013026797A1]
Genes: PDE4B

## PHENETHYL ISOTHIOCYANATE
An isothiocyanate having a phenethyl group attached to the nitrogen. It is a naturally occurring compound found in some cruciferous vegetables (e.g. watercress) and is known to possess anticancer properties. (Chemical Entities of Biological Interest Ontology, CHEBI_351346)
Genes: DDIT3, VEGFA, GSTP1, MAPK8

## CIS-3-ACPBPA
Genes: GABRR2, GABRR3, GABRR1

## S-237648
Genes: NPY5R

## COMPOUND 41 [PMID: 15026062]
Genes: LIPE

## Β-D-HYDROXYBUTYRIC ACID
Genes: HCAR2

## IOBENGUANE I-123
Genes: SLC6A2

## OLSALAZINE
Genes: MEN1, KMT2A

## GSK-3117391
Genes: HDAC9

## S26131
Genes: MTNR1A, MTNR1B

## TRPM8 AGONIST D-3263
Genes: TRPM8

## BAY-885
Genes: MAPK7

## S38151
Genes: MCHR1

## VMIP-I
Genes: CCR8

## NBI-34041
Genes: CRHR2, CRHR1

## BML-281
Genes: HDAC10, HDAC8, HDAC2, HDAC3, HDAC1, HDAC6

## MUSCARINIC TOXIN 1
Genes: CHRM4, CHRM1

## IDOXURIDINE
Genes: TGFB1

## COMPOUND 3 [PMID: 21650226]
Genes: HPGD

## PG-102
Genes: CD40LG, CD40

## GA-NODAGA-LM3
Genes: SSTR2

## METHYLNALTREXONE
Genes: OPN4, MC4R, OPRM1, OPRD1, OPRK1

## BOVINE PITUITARY EXTRACT
Genes: CD34

## DENDROASPIS NATRIURETIC PEPTIDE
Genes: NPR1

## HSP90 INHIBITOR BIIB021
Genes: HSP90AA1

## FOSCARNET SODIUM
Genes: CXCL8

## FLONOLTINIB MALEATE
Genes: JAK2, FLT3

